# medial amygdala, anterodorsal part

Organism: Mus musculus (genes given as human orthologs)
Source: Harmonizome dataset Allen Brain Atlas Adult Mouse Brain Tissue Gene Expression Profiles
Set type: tissue
Association: gene-tissue associations by differential expression of gene across tissues
Measurement: gene expression by in situ hybridization

High expression (541):
CPA3 ALDH3B1 TECTA OTOP3 CUZD1 TMEM128 NR2E1 ARV1 ZBTB34 PEX5 PIGM TRHR RUFY1 SCN5A TMEM39B ADGRL3 LYPD5 SDK1 TRIQK INO80 PLEC ANKRD2 DEUP1 CAV3 SLC13A5
TMEM217 DPAGT1 MED28 PDXP CCDC25 CCDC42 FLOT1 TAF5L TPMT FGA ODAPH SVOPL TFR2 PSME1 VPS51 FOXO1 PNLIP MRGPRX2 KLHL5 ROR2 IFT56 BCLAF1 ALOX5 LILRA5 RPL21
TRIM26 WNT5A ZBTB7C AP3D1 ADCY6 TP53INP1 MTERF1 FGR ZSCAN21 LGALS12 CYB5B SLC52A2 PIAS4 MRM2 PCDHA4 TMEM9 PLD3 VRK2 PRKACB ZSWIM1 FCGBP B4GALT2 IL17D MRPL52 PNCK
RNFT1 SLC16A13 ARHGEF16 FLI1 MSTN SLC18A1 ZNF502 NRSN2 TEKT3 MYH4 NUP160 RARS2 IL17A SLC22A24 BPIFB3 DHCR7 SMC5 PNMT CSE1L CNNM3 TERT ERH SPIN1 BRINP3 MRPL27
MTCH1 MECP2 DSG1 AK2 HOXB1 GPRASP1 ARHGAP1 ZNF524 MAGED1 CNFN IL2RG RAB11B MC4R KDM4D CEP63 CDH4 IL25 CFAP90 USP30 NUP210L CD163 RPS19 NPY2R ARID4A LYZL6
ENGASE ASTN1 EXOC7 ATP12A NR2F1 SLC31A2 TCAF1 DEFB116 F8 XPO7 GLRA3 SACK1F MBOAT7 DLX4 CETN2 PGLYRP3 ADGRE5 RNF133 GFOD2 SGK2 LRRC25 N4BP2 SLC34A2 KLHL36 NRXN1
SYT5 GNAZ COPS8 RGCC EYA2 ALCAM ZNF507 KLK12 HENMT1 VASH2 ZNF606 F2RL1 PRCP FBXL7 KPRP CLTRN TRNT1 COL25A1 PCDH18 SLC11A1 KAZN KLHL31 ESYT3 MFNG MYF6
ZDHHC2 SUGT1 MET CUL1 SPEM1 EGLN2 NXPH2 MARVELD2 TNF IL38 TIFAB ETS2 PWWP3B TMEM82 POLR2B NUSAP1 TLR6 UCN3 PLAGL1 AURKC RAB9B SLC30A8 CDKN2C SLC26A9 RAB2A
CYB5R2 HES5 NME4 CFD NYAP1 TMIE RAD54L2 MYBPH TECR ADAMTS16 DNASE1L2 ZFP92 PARP4 RUNX1T1 VMO1 ARHGAP45 TMEM45A CPB2 SEPTIN14 TSGA10IP SLC2A9 CCDC122 EXOSC5 IL31RA C9orf85
S100G CCL24 SBNO1 IRAK4 ERBB4 POMGNT2 RBM41 KAT2A ACTRT3 SCLY CUTC NYX CSPG4 AP5M1 DISC1 HNF1B AMIGO3 SGSM1 GLI3 ILKAP TERF2IP LAMB3 ADAMTS13 LCMT1 TRMT6
CDH16 ANKRD42 CBLC MEAF6 SLX9 STX2 BHLHA15 CRK RIOK3 REEP3 DICER1 SLC22A13 BNC1 PCDH19 TBATA PEX2 TRIB2 PLD4 IFFO2 CCDC159 SPATA32 PPP1R3G CPSF6 KLHL10 FOXJ3
GPR119 GDF6 GP1BB CASP6 ZGPAT NEO1 FIGN CASR XPNPEP2 SLC25A43 RCL1 PABPN1 FEM1B IL18R1 ANAPC13 OR2T1 SEMA3A CRISP2 GRIK1 AKAP3 HP1BP3 TOX3 SETD5 NCAM2 KAT7
CDH2 SOAT2 LY6H VPS16 CAND1 INHA CPED1 NKAPD1 TADA1 UNC5D TXNDC2 ILF2 FLVCR2 B3GNT1 SGCE TMEM215 PDS5B FHL1 RAG1 ALG5 TMC2 PRR12 RLN3 WDR19 GNGT2
VPS54 RNF217 PATE2 NUP58 KCTD19 SYPL2 ZWINT CD200R1 PIWIL1 NPAS4 NRAP ANKRD27 C2CD3 DHX30 EIF2B2 HSD17B6 LRRC41 PWWP2A PGRMC1 LGALS4 COMMD5 SLCO4C1 TMEFF2 CAPN13 SMPX
SMARCD3 STOML3 PDLIM7 SLCO2B1 HINFP CD209 ERICH6B KIAA0825 NR1I3 KRT27 FBXO16 CHL1 DDOST RSPH4A XIAP MYL2 ARPC5L NCAPH RPL14 PQBP1 EIF4ENIF1 NUP88 CXorf66 MID1IP1 GABRB1
IL6 TXNDC8 MEST KCNK10 SSBP2 LCK CFDP1 CIAO2A ILF3 MCOLN2 LRP5 RBM19 SLC23A1 TEX56P EFNA2 DKK1 ATP9A VEGFC AVEN IKZF2 LAD1 PGPEP1L TMEM179 ASIC3 PISD
SLC5A2 BAG2 DUT HNRNPDL OCLN OMA1 PLEKHA1 PRELID1 TRO C3orf38 COQ8B FUBP1 NIM1K UMPS SCIN ALDH6A1 SLC44A4 GNRHR RHPN2 TCF21 TMEM64 USP36 KDM4B ATP2B4 OTUD6A
ZNF638 TYR NEGR1 SMAGP SOX2 DPY19L4 ITIH4 C6orf118 UCP2 UBE2H POR TACR1 ZNG1A IAPP RCN1 B4GALNT2 IRF5 NELFB TMEM219 GLRA2 TOMM6 HYAL3 APLF AURKB GEMIN5
ANKMY2 DRAXIN RAB24 NLGN2 MRPL44 CCDC146 CCDC175 RUNX3 KANSL1 RYBP DLG5 CCDC60 RBSN TREM2 FBXO10 RGL1 DARS2 RNF183 LRCH4 ING4 RABGAP1L ADGRB3 KLHL18 FAM149B1 GNAT2
TRARG1 GARIN1B GAL3ST4 SLFNL1 FAM241B GABBR1 MAP3K12 RABL2A PRSS46P AIPL1 DYNLT5 CDC5L LCN2 KLK5 ANKRD34A MYO3A ARL13B YWHAG WDR27 PFKP AICDA NUDT15 ALDH18A1 KLF12 ALKBH2
BDH2 ARSI TDRD3 RPS6KA2 HOOK1 CORO1C RPL11 DNER LSMEM1 PLK4 XPR1 NUP35 RAD54L PCDH11X CFAP206 SLC35A3 MEA1 KRT76 PAX1 C10orf90 CXCL13 MALT1 CCIN PLAAT5 PSMC3IP
LMBR1L APLP1 TUSC1 YEATS2 LPIN3 ZNF112 SFSWAP SPINK1 ZNF416 OR5AR1 FAM110C SLPI CACNA1H WFIKKN2 ARHGAP24 PAK3

Low expression (630):
MYRFL, COX4I2, C5orf63, CCDC18, CCL3L3, H3C15, FUT4, PNLIPRP1, MGME1, MYB, LGALS3, CLEC5A, AMN, DNAH8, NAALADL1, TVP23A, ODAM, ANKK1, UBE2U, RTN4IP1, VAMP5, MAP3K8, NIPAL1, PHF7, CFAP97,
TSACC, MAGEB5, CFAP74, SNRNP35, SH2D4B, BEST1, MTHFD1, TBX3, ASCC1, OSBPL1A, ITGAD, CALR3, KAT5, SLC7A7, FTH1, GATAD2A, STX11, SPTSSB, LARP4, FAM219B, SPEF1, UTP3, SNN, KNOP1, MRGPRG,
STIP1, GPR180, TSEN15, NDUFC1, SLC2A8, OR2B11, ROS1, SPATA31G1, SGO2, DAXX, SLC6A2, ZBTB40, SUSD3, PFN1, EHMT1, OSGIN2, PSMB2, MRPL34, PRKRA, ASB5, FBXO27, OR1L6, CATSPERG, CRYGB, IL1R2,
LYPD4, SPRR1A, TMEM231, PKD1L2, SPEM2, HECW2, ETFDH, TSGA10, ERC1, SLC20A1, MSH5, ARHGAP32, TMEM266, MBD2, FES, ZNF652, DKK4, MIPOL1, CCDC28B, STK38L, GPR156, ZNF519, FARP1, SUOX, GASK1B,
ARL14EP, JRKL, TNFRSF10A, RIPK2, NTRK3, INTS11, BACH2, ZNF266, CTLA4, CCNL1, TYMP, BRPF3, TIMD4, EXOC4, RD3, SH2D1A, TMEM171, RABGAP1, SOWAHB, FASTKD2, DDIT3, RFX6, SKIC3, ATRX, RNF222,
LEP, ZDHHC16, AARD, E2F4, C2orf42, RALB, PTX4, ASTE1, TSLIG3B, TERF2, CXCL3, C8orf76, FCHO2, CHTF18, DHX35, DLC1, DAND5, MED18, MIEF2, SNTB2, ARSJ, KLRG1, ITPRID1, FSIP2, ACOXL,
TSLIG1, BIN3, LOC152586, MATCAP1, NDUFAF2, RUVBL2, CCNDBP1, MIA3, GFRAL, BDP1, ERVFRD-1, VRTN, CEBPG, BLTP3B, TIMM21, BICC1, THNSL2, PCDHAC1, SYTL2, METTL5, CD3G, BRD7, CSTF1, PSMA5, MSH6,
ARID5A, TBX22, KAT8, GIMAP4, CRYZ, CKB, FNIP2, GPR179, LOC728637, ACTN2, PSMF1, PIN1, STX6, MINPP1, LRIF1, RNASEH1, ZFP1, FAM8A1, SPTLC3, TAL2, GIPC2, KIF26A, PSMD5, PMM1, UGCG,
CDKL1, DCDC1, CTRC, CA5B, FYTTD1, B3GNT7, TRAPPC11, ZBED3, YIPF1, DAP3, UBASH3A, BRSK2, ADTRP, TYW3, ETFB, RAB4B, PAK1IP1, TMEM44, ABCD2, RIBC2, PLEKHS1, FRY, KLHL34, HDHD3, RMND5A,
ATP6V1H, CDC25B, CRKL, PSMC2, TNFSF14, C22orf23, TRMT61A, TMA7, BCAS2, TVP23B, KCP, BCL2L13, PHF5A, UBE2D1, TMPRSS11F, CLDN17, SPATA25, FBXL17, C4orf17, DNMT3A, ZFP30, CDS1, HERC6, TMTC3, CDC26,
ZCCHC3, PAK1, EYA3, KCTD14, BCLAF3, SDCBP, GPBP1L1, PEX13, TRIM55, NUP54, GINS3, UBQLN3, TAF12, BCAR1, PSMD13, BATF2, NDUFA1, DAO, GPAT2, EPPIN, BICD1, BAZ2A, SPRY4, CHRDL1, GRM6,
ITGB1BP1, QPRT, ABCG8, GLT1D1, DHDDS, LOC100506944, CHSY1, NRBP1, SLC16A1, NXT2, COL4A4, NOXRED1, DSTN, GLIS3, LATS1, NXPE3, ABCB9, SCAPER, C8G, ANO10, TMEM150C, TMEM184C, C10orf71, TRMT10A, THEM5,
REPS2, REG3A, ABCA6, S100A4, CCDC90B, AQP9, OCIAD1, TBC1D8B, TTC36, STARD5, ZBTB4, MARCHF11, OSTN, TMEM154, NUP133, WDTC1, ZNF18, HEXIM2, LOC646862, MVP, MXD1, XCR1, LYPLA1, INPP5J, TTLL5,
C1orf52, ERICH3, SELE, TRIM72, MRPS11, EGFL8, PDCD6, VCPKMT, TOB2, DGUOK, ASPM, SIGLEC8, C18orf54, ADRA2C, SLC25A5, DNAH6, SCAMP4, LATS2, ACOT4, HAPSTR1, TTLL10, PDPN, ZNF707, PPL, DVL3,
KNSTRN, CDAN1, SERINC4, KLK7, CYTH1, TSPAN11, ITFG2, CCDC61, WDR20, LAYN, CLVS1, RIGI, PAFAH1B3, LTC4S, SH2D1B, NME6, CHST4, ING3, ZMAT5, WFIKKN1, RNF144A, CD207, ALKBH3, FBXO21, EIF1B,
GBF1, SLC16A12, WNT6, NANOG, CARMIL1, DDO, MAPKAPK3, MAP4K4, ZFTRAF1, NDUFB4, DYTN, ABHD10, COX4I1, CENPH, AKR1B1, GFOD1, MOCS3, PDE8A, KRT36, CHCHD1, KRT82, MCCC1, BMAL1, RALGAPA1, PIGH,
BLTP3A, LSG1, LSP1, CST8, TEX264, CNN3, CATSPERD, NCF4, FCRLA, TLK1, GLYCTK, GPR158, FASTKD5, OR1S1, SGPL1, ABCB8, NIPSNAP1, TICRR, ZNF627, UTS2R, F9, OGFOD2, CRACR2B, CDHR3, SHOC1,
CCDC97, KCNMB1, MKRN3, FPGT, CDH12, LOC102723899, OR4N5, SRD5A3, RNF19B, TONSL, SNPH, MRPL47, PIGC, LRRC63, CAVIN4, PIGO, POLD4, PRMT6, FN3K, TBCD, TYW5, ZYX, ZNF354B, RNF41, LCT,
PHB1, ACSS2, EFCC1, MFSD12, MARS2, PAQR8, TUBGCP6, IHO1, STX19, RHOA, FAIM2, MUL1, DNASE1L1, UMODL1, NUP98, BRD10, FOXN4, CRBN, LOC100507656, MIER3, ABHD14A, SUCLG1, DDX19A, CYB561D2, OXA1L,
MTRFR, A1CF, HAO2, DDX54, UBL4B, STOX1, MYC, RXYLT1, HPSE2, OR6A2, CDK5RAP2, ZBTB35, EPN3, SP1, B9D1, IL5, TANGO6, HERC3, LRRC8D, AK4, NUDT19, CDADC1, BRPF1, SLC25A37, RAB33A,
SETD7, C1R, BORCS5, CEL, CFAP251, PPTC7, RHOJ, PLA2G1B, SLC5A8, MROH1, PLAA, ANGPTL6, MRPL16, ZNF790, AFP, ANGPT4, PSMC3, TCP11L1, PRORP, TMEM177, UBE3C, ETFA, MAP3K11, GATA3, CLEC18B,
CA8, CYP39A1, NREP, LPCAT1, CLEC4D, STPG3, PHTF2, PACSIN3, SLC2A2, PIKFYVE, KLC4, TAS1R3, COG5, COX7B, ZUP1, CCDC138, RECQL5, PSME3IP1, MAPK1IP1L, ENDOU, DNAAF6, RNF220, CDK5R2, ASAP1, SMARCD2,
SCYL3, SMC2, PXMP4, GPR21, USF3, TADA3, TMPRSS5, RFX7, BYSL, NEU1, PCDHA2, LAMTOR3, NCOA2, THOC5, OTOP2, FAM170A, AZIN2, JAK3, HOXC9, WNT8B, ITGA7, XKR5, OR1D2, PWWP2B, LLGL1,
PARPBP, DTWD1, NUDT5, SUN2, SNAP91, PUSL1, NDUFAF5, ZW10, LOC102723903, MVB12A, UFSP2, G6PD, CHFR, LRRC8C, FAM185A, SLC10A5, CLEC10A, SLC24A2, INHBB, PGC, IGF1R, CD300LG, ADPRM, NUS1, CYTH3,
SNX13, TBC1D31, SLC25A21, FSHR, ZC4H2, CTSK, MTIF3, KRT84, DDX1, AUH, ZNF395, MRPS10, RAF1, UAP1L1, ETS1, GREM1, RAB3D, IGSF9B, ABHD6, GALNT9, APEX2, VSX1, FRMPD4, FRMD6, CACNB4,
PPP1R10, EXOC5, SPECC1L, LMF1, MSANTD1
